Organism: Rattus norvegicus
Source: Alliance of Genome Resources disease annotations
Evidence codes: IEA electronic annotation

Associated genes (1):
- Gys1 (glycogen synthase 1): implicated via orthology, IEA based on GYS1 (Hsa)

Disease: muscle glycogen storage disease
A glycogen storage disease charaterized by childhood-onset condition with exercise intolerance, arrhythmia, cardiomyopathy, and sudden death that has material basis in homozygous mutation in the GYS1 gene which encodes muscle glycogen synthase, on chromosome 19q13.
Identifier: DOID:0061272
Synonyms: Glycogen Storage Disease 0, Muscle; GLYCOGEN STORAGE DISEASE DUE TO MUSCLE AND HEART GLYCOGEN SYNTHASE DEFICIENCY; GSD 0b; GSD0B; GYS1-RELATED CONDITION; Muscle Glycogen Synthase Deficiency
Parent terms: is a autosomal recessive disease; is a glycogen storage disease
